NADPH binding
Schizosaccharomyces pombe, Gene Ontology annotations

Binding to the reduced form, NADPH, of nicotinamide-adenine dinucleotide phosphate, a coenzyme involved in many redox and biosynthetic reactions.

Identifier: GO:0070402
Synonyms: NADP (reduced) binding; reduced NADP binding; reduced nicotinamide adenine dinucleotide phosphate binding
Parent terms: is a anion binding; is a NADP binding
Aspect: molecular function
Evidence codes: ISS sequence or structural similarity

Genes annotated directly (1):
- SPOM_SPCC1450.15 (pig-F/3-ketosphinganine reductase fusion protein): enables, ISS
